Endoplasmic reticulum (subcellular location)
Homo sapiens, Human Protein Atlas

Genes (576):
ABCA4, ABCA9, ADAM9, ADAMTS9, AGPAT1, AGR2, AGR3, AKR1C1, AKR1C2, AKR1C3, AKR1C4, ALB, ALDH3A2, ALG1, ALG10, ALG10B, ALG12, ALG1L2, ALG6, ALG9, ALKBH1, AMFR, ANKLE2, ANKRD16, AOAH,
APBB1, ARHGAP5, ARID5B, ARL6IP1, ARL6IP5, ARLN, ASGR2, ASPH, ASTE1, ATF6, ATG2B, ATL2, ATL3, ATP2A1, AVL9, BCAP31, BGN, BNIP1, BTG4, C11orf16, C11orf58, C16orf95, C22orf15, C22orf39, C2orf76,
CAB39, CACNA1A, CALR, CALU, CAMK4, CANX, CAST, CCDC22, CCDC47, CCPG1, CCR10, CCR9, CD1C, CD1D, CD3D, CD3E, CDC14A, CDS2, CEMIP, CERS1, CERS2, CERS5, CES1, CES2, CES3,
CFB, CHKA, CHRNB4, CISD2, CKAP4, CLCC1, CLEC14A, CLEC3A, CLGN, CLN6, CLPTM1, CLPTM1L, CLTRN, CLUL1, CMYA5, CNPY3, COL10A1, COL11A1, COL15A1, COL1A1, COL1A2, COL22A1, COL25A1, COL3A1, COL4A3,
COL4A6, COL6A3, COL7A1, COMT, COPB2, COQ10A, CPB1, CPVL, CREB3L2, CSAD, CSDE1, CSGALNACT2, CTSF, CYB5B, CYB5D2, CYB5R3, CYFIP2, CYP2E1, CYP2S1, CYP51A1, CYTL1, DAD1, DBH, DDOST, DDRGK1,
DERL1, DERL2, DGAT1, DHCR7, DIAPH2, DIP2B, DLC1, DLGAP3, DNAJB11, DNAJB12, DNAJB14, DNAJB9, DNAJC1, DNAJC3, DPH2, DSC2, DUSP9, EBP, EBPL, ECM2, EDEM1, EDEM3, EI24, EIF2B4, EIF2S2,
EIF4B, ELAPOR2, ELOVL1, ELOVL5, EMC8, EMD, ENSG00000244255, ENSG00000250264, ENSG00000255439, ENSG00000258529, ENSG00000260342, ENSG00000260836, ENSG00000269590, ENSG00000283149, ENSG00000285283, ENSG00000286268, ENSG00000289027, EPHB1, ERICH3, ERLIN1, ERLIN2, ERN2, ESYT1, FADS2, FAF2,
FAM120C, FAM234B, FAU, FBLN1, FDFT1, FGA, FGB, FGFR3, FGG, FKBP7, FKBP8, FLT3, FMO5, FNDC3B, FXYD5, FZD8, G6PC3, GALNT11, GANAB, GCG, GDAP1L1, GDAP2, GGH, GGNBP2, GIMAP1,
GIMAP1-GIMAP5, GJC1, GNPTG, GPAA1, GPANK1, GPHRA, GPHRB, GRAMD1B, GRIN2A, GSR, GVQW3, GXYLT1, HACD3, HACE1, HDLBP, HM13, HRC, HSD17B2, HSD3B1, HSD3B2, HSP90B1, HTR1B, IER3IP1, IFRD1, IGFBP2,
IGLL1, IKBIP, IL18BP, IL20, INF2, ING1, IRAG2, ISOC1, ITGA1, ITGA10, ITGB1, ITPR2, JSRP1, KCNQ1, KCNQ2, KCTD20, KDELR3, KTN1, LAMA3, LAMC1, LAMC2, LAMP2, LARP1, LCLAT1, LCN2,
LCTL, LIPM, LMAN1, LNPK, LOC730098, LOX, LOXL1, LPCAT1, LPCAT2, LRAT, LRPAP1, LRRC25, LRRC59, LRRN1, LRRN2, LTC4S, LYPD3, MANF, MARCHF1, MARCHF2, MARCHF6, MARCKSL1, MATN3, MESD, MFAP4,
MGRN1, MGST1, MGST2, MIA2, MMP19, MMRN1, MOGAT1, MOGS, MOK, MOSPD2, MPDU1, MPIG6B, MRAP, MS4A12, MSMO1, MTDH, MTTP, MXRA7, MYLK2, NAT8, NAT8B, NCEH1, NECAP2, NINJ2, NKIRAS1,
NOMO1, NOTUM, NSDHL, NT5C3A, OGN, OMD, ORMDL1, ORMDL2, ORMDL3, OS9, P2RX1, P3H4, P4HA1, P4HA2, P4HB, PAH, PAPPA2, PCDHA1, PCNX2, PDE3B, PDIA3, PDIA4, PDIA5, PDIA6, PEDS1,
PEMT, PFKM, PGAP4, PGGT1B, PGRMC1, PID1, PIGV, PKD2, PLA2G3, PLCD4, PLD3, PLSCR2, PMEL, PNPLA6, PODXL, POFUT3, POGLUT1, POU2F1, PPIB, PRAF2, PRDX4, PREB, PRELP, PREX2, PRKCD,
PRKCSH, PRR11, PRSS1, PRSS2, PRSS3, PTDSS1, PTGES, PTGIS, PTN, PTPN1, PTPN5, PTPRN, QTRT2, RAB1A, RAB1B, RAB42, RABL3, RAPGEF3, RARRES1, RASGRF2, RBMX2, RCN1, RCN2, RCN3, REEP2,
REEP4, REEP5, REEP6, RETNLB, RETREG1, REXO5, RHAG, RHBDD1, RNF5, RPL10, RPL10A, RPL10L, RPL13, RPL14, RPL17, RPL17-C18orf32, RPL18, RPL21, RPL23A, RPL24, RPL26, RPL26L1, RPL27A, RPL28, RPL29,
RPL30, RPL32, RPL34, RPL35, RPL36A, RPL36A-HNRNPH2, RPL36AL, RPL37A, RPL38, RPL4, RPL41, RPL5, RPL7, RPL8, RPL9, RPLP0, RPLP1, RPN1, RPN2, RPS11, RPS13, RPS14, RPS15, RPS16, RPS17,
RPS2, RPS20, RPS21, RPS23, RPS24, RPS25, RPS26, RPS27, RPS27A, RPS27L, RPS29, RPS3, RPS3A, RPS5, RPS6, RPS7, RPS8, RRBP1, RSAD2, RTBDN, RTN1, RTN3, RTN4, SAMD8, SAR1A,
SAR1B, SARAF, SC5D, SCARA3, SCD, SEC16A, SEC16B, SEC23A, SEC23B, SEC61A1, SEC61B, SEC62, SEC63, SELENOS, SERP1, SERP2, SERPINB7, SERPINH1, SGPL1, SHLD1, SLC16A14, SLC17A8, SLC27A3, SLC35A4, SLC35B1,
SLC39A14, SLC39A7, SLC39A9, SLMAP, SMCO1, SMPD3, SNX11, SOAT1, SOCS2, SPTLC1, SREBF2, SSR1, SSR4, ST8SIA6, STARD3, STBD1, STC2, STIM1, STMN2, STT3B, STX18, SURF4, SYT8, SYVN1, TAF4,
TAP1, TAP2, TBXAS1, TCL1A, TDRD6, TECR, TEKTIP1, TEX264, THBS1, TLR10, TLR6, TM7SF2, TMCC3, TMCO1, TMCO4, TMEM109, TMEM14A, TMEM18, TMEM185A, TMEM185B, TMEM205, TMEM212, TMEM214, TMEM230, TMEM259,
TMEM45A, TMEM97, TMX1, TOR1AIP2, TOR2A, TP53I11, TPTE, TPTE2, TRAK1, TRAPPC2, TRAPPC2B, TRAPPC6B, TRIM61, TSBP1, TSN, TTC39B, TXNDC5, UBA52, UBXN4, UBXN8, UCKL1, UFL1, UGT1A6, USP14, UTP15,
VAPA, VAPB, VARS1, VIP, VKORC1, VKORC1L1, VMP1, VRK2, VSTM5, VTN, WDPCP, WDR83OS, WLS, XYLT1, YBX1, YIPF5, ZDHHC9, ZFYVE1, ZMYM2, ZNF33A, ZNF33B, ZNF501, ZNF804A, ZSCAN21, ZW10,
ZYG11B
